ejaculatory bulb
Drosophila melanogaster, Alliance of Genome Resources curated wild-type expression

Bilaterally symmetric structure with two anterior and two posterior lateral lobes, a sclerotized rod-like apodeme arising from its upper side and muscles fibers radiating from the end of the rod to the side walls. The anterior ejaculatory duct enters the bulb on the upper side and the posterior ejaculatory duct arises between the paired projections on the opposite side. The walls of the bulb consists of a thick columnar epithelium lined with a well developed intima, enclosing a chamber filled with clear viscous fluid.

Identifier: FBbt:00004962
Synonyms: sperm pump
Parent terms: is a male-specific anatomical entity; is a multicellular structure; part of ejaculatory duct
Child terms with annotated genes: ejaculatory bulb muscle (1)

Genes expressed here (29):
- bond (james bond): (adult stage, in situ reporter) PMID:26369287; (adult stage, immunohistochemistry) PMID:26369287; 1 more
- Btk (Bruton tyrosine kinase): (adult stage, RNA in situ) PMID:2129225
- CG9519 (uncharacterized protein): (adult stage, RNA in situ) PMID:15056610
- crb (crumbs): (adult stage, immunohistochemistry) PMID:28306104
- CrebA (Cyclic-AMP response element binding protein A): (adult stage, RNA in situ) PMID:1508208
- Desat1 (Desaturase 1): (adult stage, RT-PCR) PMID:19829381
- dlg1 (discs large 1): (adult stage, immunohistochemistry) PMID:1651169
- dsx (doublesex): (adult stage, in situ reporter) PMID:24991959
- eca (eclair): (adult stage, immunohistochemistry) PMID:22554671
- EcR (Ecdysone receptor): (adult stage, immunohistochemistry) PMID:21507325
- fru (fruitless): (adult stage, in situ reporter) PMID:15211467
- Fuca (alpha-L-fucosidase): (adult stage, RT-PCR) PMID:18556148
- Gr8a (Gustatory receptor 8a): (adult stage, in situ reporter) PMID:36691619
- intr (intrepid): (adult stage, RNA in situ) PMID:15056610
- Lgr3 (Leucine-rich repeat-containing G protein-coupled receptor 3): (adult stage, RT-PCR) PMID:25064813
- lncRNA:roX1 (long non-coding RNA on the X 1): (adult stage, RNA in situ) PMID:9038336
- loj (logjam): (adult stage, immunohistochemistry) PMID:22554671
- Met (Methoprene-tolerant): (adult stage, in situ reporter) PMID:28522854
- mfas (midline fasciclin): (adult stage, RNA in situ) PMID:15056610
- p24-2 (p24-related-2): (adult stage, immunohistochemistry) PMID:22554671
- per (period): (adult stage, in situ reporter) PMID:10842219
- qtc (quick-to-court): (adult stage, RNA in situ) PMID:10747058
- Rab11 (Rab11): (adult stage, immunohistochemistry) PMID:19039786; (adult stage, immunohistochemistry) PMID:18640060
- SREBP (Sterol regulatory element binding protein): (adult stage, in situ reporter) PMID:16753579
- tim (timeless): (adult stage, in situ reporter) PMID:10842219
- trol (terribly reduced optic lobes): (adult stage, in situ reporter) PMID:22841645
- unc-4 (unc-4): (adult stage, in situ reporter) PMID:32216875
- Vha26 (Vacuolar H[+]-ATPase 26kD subunit): (adult stage, RNA in situ) PMID:15855386
- Vha68-3 (Vacuolar H[+] ATPase 68kD subunit 3): (adult stage, RNA in situ) PMID:15855386
